Organism: Homo sapiens
Source: Enrichr library Rare Diseases AutoRIF ARCHS4 Predictions
Set type: genes associated with a disease
Resource: https://amp.pharm.mssm.edu/geneshot/

Genes (200):
A1BG A1CF A2M ABCB11 ABCB4 ABCC2 ABCC6 ABCG5 ABCG8 ACOT12 ACOX2 ACSM2A ACSM2B ACSM5 ACSS3 ADH1A ADH1B ADH4 ADH6 AFM AGT AGXT AGXT2 AHSG AKR1C4
ALB ALDH4A1 AMBP AMDHD1 ANG ANGPTL3 AOX1 APCS APOA2 APOA5 APOB APOC1 APOC2 APOC3 APOC4-APOC2 APOE APOF APOH APOM ARG1 ARHGEF10L ASGR1 ASGR2 BAAT BHMT2
C2 C2orf72 C3 C3P1 C4A C4B C4BPA C4B_2 C5 C8A C8B C9 CFB CFHR1 CFHR2 CFHR3 CFHR4 CFHR5 CFI CHRD CP CPB2 CPN1 CPN2 CYP2B6
CYP2C8 CYP2C9 CYP2D6 CYP2E1 CYP4A11 CYP4A22 CYP8B1 DPYS EHHADH EPHX1 F10 F11 F12 F13B F2 F5 F7 F9 FCN2 FGA FGB FGG FGL1 FMO3 FMO5
FTCD G6PC1 GBP7 GCKR GJB1 GLTPD2 GLUD1 GLYAT GLYCTK GNMT GPC3 GYS2 HAO1 HAO2 HGD HGFAC HNF4A HP HPD HPN HPR HPX HRG HSD17B6 HYAL1
IGFALS IGFBP1 INHBC ITIH1 ITIH2 ITIH3 ITIH4 KNG1 LPA LRG1 MASP2 MAT1A MBL2 MLXIPL MST1 MST1P2 MTND4P20 ORM1 ORM2 OTC PAH PC PCK2 PCSK6 PGLYRP2
PIPOX PLG PLGLB2 PON1 POR PROC PRODH2 PROZ RARRES2 RBP4 RGN RP4-608O15.3 RP5-966M1.6 SAA4 SARDH SDC2 SDS SEC16B SEMA4G SERPINA1 SERPINA10 SERPINA11 SERPINA4 SERPINA5 SERPINA7
SERPINC1 SERPIND1 SERPINF2 SLC13A5 SLC17A2 SLC22A1 SLC22A10 SLC22A7 SLC25A47 SLC2A2 SLC38A3 SLC39A14 SLCO1B1 SMLR1 TAT TDO2 TF TFR2 TMPRSS6 UGT1A4 UGT2B10 UGT2B4 UGT2B7 UROC1 VTN

Gene list: Klippel Feil syndrome
